microRNA: mmu-miR-3057-3p
Species: Mus musculus
Database: DIANA-TarBase v9

Targets supported by HITS-CLIP (1):
Cenpe
